microRNA set: glycine biosynthetic process from serine (GO:0019264)
Species: Homo sapiens
Database: miEAA, GO Annotations indirect mature

microRNAs (123):
hsa-let-7a-5p hsa-let-7c-3p hsa-miR-101-3p hsa-miR-122-3p hsa-miR-1234-3p hsa-miR-124-3p hsa-miR-125b-5p hsa-miR-1292-3p hsa-miR-1304-5p hsa-miR-134-3p hsa-miR-1827 hsa-miR-186-5p hsa-miR-1910-3p hsa-miR-1914-3p hsa-miR-193b-3p hsa-miR-203a-5p hsa-miR-20b-3p hsa-miR-218-5p hsa-miR-219a-5p hsa-miR-224-3p hsa-miR-2467-3p hsa-miR-2861 hsa-miR-3136-3p hsa-miR-3174 hsa-miR-3177-5p
hsa-miR-3184-5p hsa-miR-335-3p hsa-miR-34a-5p hsa-miR-34b-3p hsa-miR-34c-5p hsa-miR-3612 hsa-miR-3613-3p hsa-miR-3614-5p hsa-miR-371a-5p hsa-miR-371b-5p hsa-miR-372-5p hsa-miR-373-5p hsa-miR-3929 hsa-miR-423-3p hsa-miR-423-5p hsa-miR-4257 hsa-miR-4265 hsa-miR-4271 hsa-miR-4278 hsa-miR-4282 hsa-miR-4296 hsa-miR-4302 hsa-miR-4322 hsa-miR-4428 hsa-miR-4445-5p
hsa-miR-4477a hsa-miR-4478 hsa-miR-449a hsa-miR-449b-5p hsa-miR-4533 hsa-miR-4537 hsa-miR-4641 hsa-miR-4649-3p hsa-miR-4662a-3p hsa-miR-4695-5p hsa-miR-4716-3p hsa-miR-4722-5p hsa-miR-4725-3p hsa-miR-4726-3p hsa-miR-4747-5p hsa-miR-4763-5p hsa-miR-4768-3p hsa-miR-4778-5p hsa-miR-4782-3p hsa-miR-485-5p hsa-miR-486-3p hsa-miR-508-3p hsa-miR-5192 hsa-miR-5194 hsa-miR-5196-5p
hsa-miR-522-3p hsa-miR-548a-3p hsa-miR-548ar-3p hsa-miR-548az-3p hsa-miR-548c-3p hsa-miR-548e-3p hsa-miR-548f-3p hsa-miR-548g-3p hsa-miR-550b-3p hsa-miR-5696 hsa-miR-579-3p hsa-miR-582-5p hsa-miR-615-3p hsa-miR-616-5p hsa-miR-625-5p hsa-miR-627-5p hsa-miR-636 hsa-miR-6499-3p hsa-miR-650 hsa-miR-6500-3p hsa-miR-6511a-5p hsa-miR-655-5p hsa-miR-664b-3p hsa-miR-665 hsa-miR-6732-5p
hsa-miR-6734-5p hsa-miR-6735-3p hsa-miR-6738-5p hsa-miR-6746-5p hsa-miR-6766-3p hsa-miR-6771-5p hsa-miR-6780b-5p hsa-miR-6794-5p hsa-miR-6805-5p hsa-miR-6808-5p hsa-miR-6840-3p hsa-miR-6884-5p hsa-miR-6893-5p hsa-miR-7107-5p hsa-miR-7114-5p hsa-miR-7155-3p hsa-miR-7160-5p hsa-miR-8081 hsa-miR-921 hsa-miR-924 hsa-miR-92a-3p hsa-miR-937-5p hsa-miR-940
